Set: protein localization to nuclear envelope (GO:0090435)
Species: Caenorhabditis elegans
Database: WormEnrichr library GO Biological Process GeneRIF
Set type: genes linked to the term through PubMed papers that mention both

Genes (19):
cdk-1, dhc-3, emr-1, him-8, hsp-16.2, ifet-1, ima-2, kdp-1, lmn-1, mdf-1, msp-51, npp-19, npp-5, ooc-5, pot-1, spd-2, sun-1, unc-83, unc-84
